# Hoxc6 (homeobox C6)

Organism: Mus musculus
Source: DoRothEA, low-confidence levels D and E
Confidence scale: A (highest, curated) to E (lowest, predicted from motifs or co-expression)

Confidence E, negative mode of regulation (2):
- Mme (membrane metallo endopeptidase)
- Igfbp3 (insulin-like growth factor binding protein 3)

Confidence E, positive mode of regulation (49):
Adam33, Akip1, Aspa, BC034090, Ccdc102a, Cdpf1, Col1a2, Dcp1b, Emx2, En1, Entpd1, Epb41l2, Flrt2, Gfra3, Hoxa10, Hoxa6, Hoxa7, Hoxa9, Hoxb7, Hoxc10, Hoxc11, Hoxc4, Hoxc8, Hoxc9, Hoxd8,
L1cam, Mxra8, Ndnf, Nfatc4, Nim1k, Npr2, Ntm, Pcdh18, Phf19, Plp1, S100a13, S100b, Scn9a, Shc4, Shox2, Slit3, Slitrk2, Spmip5, Stxbp1, Tbx18, Thsd1, Tmcc2, Trabd2b, Ttll7
